# FAD binding

Organism: Candida albicans SC5314
Source: Gene Ontology annotations
Aspect: molecular function
Evidence codes: IBA biological aspect of ancestor; IEA electronic annotation

Binding to the oxidized form, FAD, of flavin-adenine dinucleotide, the coenzyme or the prosthetic group of various flavoprotein oxidoreductase enzymes.

Genes annotated directly: enables, IEA (12):
POX1, IFG3, CAALFM_CR07940WA, POX1-3, CAALFM_CR07820WA, DAO1, DAO2, BNA4, PXP2, ERO1, COQ6, CAALFM_C101190CA

Genes annotated directly: enables, IBA (8):
CAALFM_C103870CA, CAALFM_C202230CA, CAALFM_C210460CA, MET13, PUT1, YHB1, YHB4, YHB5

Identifier: GO:0071949
Synonyms: oxidized flavin adenine dinucleotide binding; oxidized flavine-adenine dinucleotide binding
Parent terms: is a flavin adenine dinucleotide binding
